# SNARE complex disassembly

Organism: Xenopus laevis
Source: Gene Ontology annotations
Aspect: biological process
Evidence codes: IEA electronic annotation

The disaggregation of the SNARE protein complex into its constituent components. The SNARE complex is a protein complex involved in membrane fusion; a stable ternary complex consisting of a four-helix bundle, usually formed from one R-SNARE and three Q-SNAREs with an ionic layer sandwiched between hydrophobic layers.

Genes annotated directly (2):
- nsf.L (N-ethylmaleimide sensitive factor L homeolog): acts upstream of or within, IEA
- nsf.S (N-ethylmaleimide sensitive factor S homeolog): acts upstream of or within, IEA

Identifier: GO:0035494
Parent terms: is a protein-containing complex disassembly; part of vesicle-mediated transport
